regulation of cellular localization
Homo sapiens, Harmonizome dataset GO Biological Process Annotations 2015

Any process that modulates the frequency, rate or extent of a process in which a cell, a substance, or a cellular entity is transported to, or maintained in a specific location within or in the membrane of a cell. (Gene Ontology, GO_0060341)

Link: http://amigo.geneontology.org/amigo/term/GO:0060341
Set type: biological process

Genes (992):
AAAS AACS ABCA12 ABCA2 ABCC8 ABL1 ABL2 ABR ACAA2 ACHE ACSL3 ACTN2 ACVR1C ADAM8 ADAM9 ADCYAP1 ADCYAP1R1 ADIPOQ ADORA1 ADORA2B ADORA3 ADRA2A ADRA2B ADRA2C ADRB1
AGT AGTR2 AIM2 AKAP5 AKAP6 AKT1 AKT2 ALOX15B ANG ANGPT1 ANK2 ANK3 ANKRD1 ANP32B ANXA1 ANXA4 AP1G1 AP2M1 APC APC2 APOA1 APOA2 APOD APPL1 AR
ARF6 ARFIP1 ARHGEF16 ARRB1 ASTN2 ATG5 ATP1A2 ATP5IF1 ATP6AP1 AVP AVPR1A AXIN1 AXIN2 B3GAT3 B4GALT1 BAD BAK1 BAMBI BANK1 BARD1 BAX BCAS3 BCL2 BCL2L1 BCL2L11
BCL3 BCR BDKRB1 BECN1 BET1L BID BLK BMAL1 BMF BMP4 BMP6 BMP7 BMP8A BMPR1A BRAF BRSK2 BST2 BTBD9 BTN2A2 C1QTNF1 C1QTNF12 C1QTNF3 C2CD2L C2CD4A C2CD4B
C2CD5 C5 C5AR2 CABP1 CACNA1A CACNA1C CACNA1D CACNA1E CACNA1G CACNA1H CACNA2D2 CADM1 CADPS2 CAMK1 CAMK2A CAMK2D CAMK4 CAPN10 CAPN3 CARD8 CARMIL2 CARTPT CASP1 CASP5 CASP8
CASQ1 CASQ2 CAV1 CAV3 CCDC22 CCKAR CCL19 CCL3 CCL5 CCNB1 CCR2 CCR7 CD14 CD19 CD2 CD27 CD274 CD276 CD2AP CD300A CD34 CD36 CD38 CD40 CD40LG
CD58 CDC42 CDC50A CDC50B CDCA5 CDH1 CDH3 CDK1 CDK16 CDK5 CDK5R1 CDK5R2 CDK5RAP3 CDKN1A CEMIP CEP131 CEP290 CHD7 CHERP CHGA CHIA CHMP2A CHMP6 CHP1 CHP2
CHRM1 CHRM3 CHRNA3 CHRNA4 CHRNA6 CHRNB2 CHRNB4 CIB1 CIDEA CLEC4E CLEC5A CLEC6A CLEC9A CLIC2 CLIP3 CLOCK CLTC CLTRN CNR1 CNST COMMD1 CORO1A CPB2 CPLANE2 CPLX1
CPLX2 CPLX3 CPLX4 CPT1A CREB1 CRH CRHBP CRHR1 CRIPT CRISP1 CRP CRTAM CRY1 CRYAB CSF1R CSF3 CSK CTNNB1 CXCL10 CXCL11 CXCL12 CXCL9 CYBA CYLD DAB2
DAB2IP DACT1 DACT3 DHRS7C DIAPH1 DLG1 DMAP1 DMD DMTN DNAJC1 DNAJC13 DNAJC27 DNM1L DOC2A DOC2B DPH3 DPP10 DPYSL2 DRD1 DRD2 DRD3 DRD4 DTNBP1 DYNLL1 DYNLL2
DYRK2 E2F1 ECT2 EDA EDAR EDN1 EDN3 EDNRA EFNA5 EGF EGFR EHD1 EHD2 EIF2AK3 EMD ENSA EPHA2 EPHA5 EPO ERBB4 ERP29 F2 F2R F2RL1 F2RL3
FAF1 FAM3D FAM89B FBXW11 FCER1A FCER1G FCN1 FCRL5 FER FERRY3 FES FFAR1 FFAR2 FFAR3 FFAR4 FGA FGB FGF23 FGG FGR FIS1 FKBP1A FKBP1B FLCN FLNA
FOXA2 FOXF1 FOXP1 FOXP3 FYN FZD1 FZD7 G3BP2 G6PC2 GAB2 GAL GALR1 GAS1 GAS6 GATA3 GBF1 GCC2 GCG GCK GDF9 GDI1 GDNF GHRH GHRHR GHRL
GHSR GIP GIPR GJA1 GJA5 GLI3 GLMN GLP1R GLRA1 GLUD1 GLUL GNAQ GOLPH3 GOLPH3L GOPC GPAM GPD1L GPER1 GPLD1 GPM6B GPR68 GREM1 GRIK5 GRK2 GRM7
GSK3A GSK3B GSTM2 GSTO1 GZMB HADH HAP1 HAX1 HCAR2 HCRT HDAC3 HDAC8 HGS HIF1A HLA-E HMGCR HMOX1 HNF4A HRC HRH3 HSP90AB1 HTR1A HTR1B HTR2A HTR2B
HTR2C HTR6 HYAL2 ICE1 IER3 IFI27 IFNA2 IFNAR1 IFNG IGF1 IL10 IL11 IL12B IL13 IL18 IL18R1 IL1A IL1B IL1RAPL1 IL1RN IL2 IL23A IL26 IL33 IL33R
IL36RN IL4R IL5 IL6 ILDR1 INHA INHBA INHBB INPP4B INPP5K INS INSIG1 IPO5 IQGAP1 IRF3 IRS1 IRS2 ISL1 ITGA3 ITGB1 ITGB1BP1 ITPR1 ITPR2 ITPR3 IWS1
JAK2 JUP KANK1 KCNA2 KCNA5 KCNAB2 KCNB1 KCNC2 KCNC3 KCNC4 KCNE1 KCNG2 KCNJ11 KCNMB4 KCNN4 KCNS3 KHDRBS1 KIF5B KISS1R KNSTRN KPNA1 KRT20 LACRT LAMP1 LCP1
LDLRAP1 LEP LEPROT LGI3 LGR4 LIF LILRB1 LITAF LMNA LRP5 LRRC15 LRRC32 LRRK2 LYN LYPLA1 LYPLAL1 LZTFL1 LZTS2 MAD1L1 MAOB MAP1B MAP2K1 MAP2K2 MAPK1 MAPK14
MAPK3 MAPK7 MAPK8 MAPT MARCKS MAVS MBTPS1 MCU MDFI MDFIC MDM2 MED1 MEF2C MFF MIDN MIEF1 MIEF2 MIF MLC1 MPV17L MS4A2 MTCL1 MTMR2 MTNR1B MTOR
MUL1 MX2 MXI1 MYBPC3 MYLK2 MYO18A MYO1C MYRIP NAPA NCBP2 NCS1 NDEL1 NDUFAF2 NEDD4 NEDD4L NEFH NEK2 NEUROD1 NF1 NF2 NFKBIA NFKBIE NFKBIL1 NGF NKD2
NKX3-1 NKX6-1 NLGN1 NLGN2 NLRP1 NLRP10 NLRP12 NLRP2 NLRP3 NMB NMT1 NMU NOD2 NODAL NOS1 NOS2 NOTCH1 NPFF NPSR1 NPVF NPY2R NPY5R NR0B2 NR1D1 NR1H2
NR1H3 NRXN1 NSF NTRK2 NUDT4 NUMB NUP153 OAZ1 OAZ2 OGA OGG1 OPRM1 OR51E2 OSM OTUD7B OXCT1 OXT OXTR P2RX2 P2RX3 P2RX4 P2RX5 P2RX7 P2RY1 P2RY12
P3H1 PAEP PANX1 PARD3 PARK7 PARL PARP1 PARP10 PASK PAX6 PAX8 PBLD PCK2 PCLO PCM1 PCNT PCSK1 PDCD5 PDCD6IP PDE2A PDE3B PDE4D PDE8B PDPK1 PDX1
PDZK1 PER2 PFKFB2 PFKL PFKM PFN2 PHPT1 PID1 PIK3C3 PIK3R1 PIK3R2 PIM3 PINK1 PKD1 PKD2 PKDCC PKDREJ PKIA PKIG PLA2G1B PLA2G6 PLB1 PLCB1 PLCG1 PLK3
PLN PMAIP1 PML POMC PPARD PPFIA1 PPIA PPID PPM1A PPM1B PPP1R12A PPP2R5A PPP3CA PPP3CB PPP3CC PPP3R1 PRDX1 PRKACA PRKACB PRKACG PRKAR1A PRKAR1B PRKAR2A PRKAR2B PRKCA
PRKCE PRKCI PRKCZ PRKN PSMD10 PSMD9 PTEN PTGER4 PTGS2 PTK2B PTPN1 PTPN11 PTPN14 PTPN23 PTPN6 PYCARD PYDC1 RAB10 RAB11B RAB11FIP1 RAB11FIP3 RAB11FIP5 RAB12 RAB15 RAB21
RAB23 RAB26 RAB27A RAB27B RAB29 RAB2B RAB33B RAB37 RAB3A RAB3B RAB3C RAB3D RAB3GAP1 RAB40A RAB40AL RAB40B RAB40C RAB5A RAB7A RAB8A RAB8B RAB9A RABGEF1 RACGAP1 RACK1
RALA RALB RALGAPB RAMP3 RANGAP1 RANGRF RAP1A RAP1B RAPGEF3 RAPGEF4 RASEF RASL10B RASSF5 RB1 RBCK1 RBM22 RBM4 RBP4 RBPMS RCC2 REEP1 REEP2 REEP6 RER1 REST
RETN RFX3 RFX6 RGCC RHBDD3 RHBDF1 RHBDF2 RHOA RHOG RHOQ RIGI RIMS1 RIMS2 RIMS3 RIMS4 RINT1 RNF139 RPH3A RPH3AL RSAD2 RUNX1 RYR2 SAA1 SAR1A SCAMP5
SCFD1 SCG5 SCP2 SDC1 SDC4 SDCBP SEC11A SEC11C SEC16B SEC24A SEC24B SEMA5A SEPTIN5 SERGEF SERP1 SERPINA10 SETD2 SFN SFRP1 SFRP2 SFRP5 SH3TC2 SHH SIDT2 SIN3A
SIRT1 SIRT2 SIRT4 SLC16A1 SLC25A4 SLC25A5 SLC25A6 SLC2A1 SLC2A2 SLC30A1 SLC30A8 SLC35F6 SLC51B SLC8A1 SLC8B1 SLC9A1 SMAD3 SMAD4 SMO SNAI2 SNAP25 SNAPIN SNCA SNCAIP SNCG
SNF8 SNX12 SNX3 SNX33 SNX4 SNX6 SORBS1 SORL1 SOX11 SOX4 SP100 SPAG5 SPCS1 SPCS2 SPCS3 SPHK1 SPIDR SPINK1 SPINK13 SRC SREBF1 SRGN SRI SSC5D SSTR3
SSTR5 STAM STING1 STX18 STX1A STX1B STX3 STX4 STX7 STX8 STXBP1 STXBP2 STXBP3 STXBP4 STXBP5 STXBP5L STXBP6 SUFU SUPT6H SYBU SYK SYN1 SYNJ1 SYNJ2BP SYT1
SYT10 SYT11 SYT12 SYT13 SYT14 SYT16 SYT17 SYT2 SYT3 SYT4 SYT5 SYT6 SYT7 SYT8 SYT9 SYTL1 SYTL2 SYTL3 SYTL4 SYTL5 TAC1 TACC3 TACR1 TACR2 TARDBP
TAX1BP3 TBC1D10C TBC1D20 TC2N TCAF1 TCAF2 TCF7L2 TEK TENM1 TFAP2B TFDP1 TGFB1 TGFB2 TGFB3 TGFBR1 THOC5 THRA THY1 TLR1 TLR10 TLR2 TLR3 TLR4 TLR5 TLR6
TLR7 TLR8 TLR9 TMBIM1 TMEM102 TMEM59 TMF1 TNF TNFRSF14 TNFRSF1A TNFRSF21 TNFRSF4 TNFRSF9 TNFSF11 TNFSF14 TNFSF15 TNFSF4 TNNC1 TONSL TOR1A TP53 TPR TRAF2 TRAF6 TRDN
TREM2 TRH TRIM15 TRIM16 TRIM27 TRIM28 TRIM29 TRIM40 TRIM9 TRIP6 TRPC1 TRPC3 TRPV6 TSG101 TWIST1 TXN UACA UBASH3B UBR5 UCN UCN2 UCN3 UCP2 UHMK1 UNC13A
UNC13B UNC13D UQCC2 USE1 USP17L2 UTS2 VAMP2 VAMP3 VAMP4 VAMP7 VAMP8 VEGFC VPS35 VPS4A VPS4B VTCN1 VTI1B WAPL WNK3 WNT3A WNT5A WWC1 WWTR1 XBP1 XCL1
XPO1 XPO4 YIPF5 YWHAB YWHAE YWHAG YWHAH YWHAQ YWHAZ ZC3H3 ZIC1 ZNF205 ZNF384 ZP2 ZP3 ZP4 ZPR1
